GO term: nicotinamide metabolic process
Species: Macaca mulatta
Database: Gene Ontology annotations
Description: The chemical reactions and pathways involving nicotinamide, pyridine-3-carboxamide, the amide of nicotinic acid. It is a member of the B complex of vitamins and occurs widely in living organisms.
Identifier: GO:0006769
Synonyms: nicotinamide metabolism
Parent terms: is a alkaloid metabolic process; is a pyridine-containing compound metabolic process
Aspect: biological process
Evidence codes: IEA electronic annotation

Genes annotated directly (1):
- NNMT (nicotinamide N-methyltransferase): involved in, IEA
